Gene list: Semilobar Holoprosencephaly
Species: Homo sapiens
Database: Enrichr library GeDiPNet 2023
Set type: genes associated with a disease
Resource: http://gedipnet.bicnirrh.res.in/

Genes (18):
NODAL, CRIPTO, TWSG1, GAS1, DLL1, SIX3, ZIC2, PTCH1, GLI2, FGFR1, TGIF1, STAG2, FGF8, DISP1, FOXH1, SMC1A, SHH, CDON
